Organism: Homo sapiens
Source: miEAA, GO Annotations indirect mature

microRNAs (541):
hsa-let-7a-5p, hsa-let-7b-5p, hsa-let-7c-5p, hsa-let-7d-5p, hsa-let-7e-5p, hsa-let-7f-2-3p, hsa-let-7f-5p, hsa-let-7g-5p, hsa-let-7i-5p, hsa-miR-1-3p, hsa-miR-101-5p, hsa-miR-105-5p, hsa-miR-106a-5p, hsa-miR-106b-5p, hsa-miR-1180-3p, hsa-miR-1180-5p, hsa-miR-1184, hsa-miR-1185-1-3p, hsa-miR-1185-2-3p, hsa-miR-1203, hsa-miR-1205, hsa-miR-1224-3p, hsa-miR-1224-5p, hsa-miR-1225-5p, hsa-miR-1226-3p,
hsa-miR-1227-3p, hsa-miR-1228-3p, hsa-miR-1233-5p, hsa-miR-1238-5p, hsa-miR-124-3p, hsa-miR-1244, hsa-miR-1247-3p, hsa-miR-1248, hsa-miR-1250-3p, hsa-miR-1252-3p, hsa-miR-1252-5p, hsa-miR-125a-3p, hsa-miR-125a-5p, hsa-miR-125b-5p, hsa-miR-126-3p, hsa-miR-126-5p, hsa-miR-1261, hsa-miR-1273h-5p, hsa-miR-1276, hsa-miR-1277-5p, hsa-miR-128-3p, hsa-miR-1285-3p, hsa-miR-1304-3p, hsa-miR-1306-5p, hsa-miR-130b-5p,
hsa-miR-132-3p, hsa-miR-132-5p, hsa-miR-133a-3p, hsa-miR-1343-5p, hsa-miR-140-5p, hsa-miR-141-3p, hsa-miR-142-3p, hsa-miR-142-5p, hsa-miR-143-5p, hsa-miR-144-3p, hsa-miR-145-5p, hsa-miR-146a-5p, hsa-miR-146b-5p, hsa-miR-1470, hsa-miR-148a-3p, hsa-miR-149-3p, hsa-miR-149-5p, hsa-miR-152-3p, hsa-miR-153-5p, hsa-miR-1537-5p, hsa-miR-155-5p, hsa-miR-16-2-3p, hsa-miR-16-5p, hsa-miR-17-3p, hsa-miR-17-5p,
hsa-miR-181b-3p, hsa-miR-182-5p, hsa-miR-1827, hsa-miR-183-3p, hsa-miR-183-5p, hsa-miR-184, hsa-miR-185-3p, hsa-miR-185-5p, hsa-miR-186-5p, hsa-miR-18a-5p, hsa-miR-1908-5p, hsa-miR-1909-3p, hsa-miR-190a-3p, hsa-miR-1910-3p, hsa-miR-1910-5p, hsa-miR-1915-3p, hsa-miR-192-5p, hsa-miR-193b-3p, hsa-miR-193b-5p, hsa-miR-195-3p, hsa-miR-196a-3p, hsa-miR-196a-5p, hsa-miR-196b-5p, hsa-miR-197-3p, hsa-miR-200b-3p,
hsa-miR-200c-3p, hsa-miR-203a-3p, hsa-miR-203b-3p, hsa-miR-205-3p, hsa-miR-20a-5p, hsa-miR-20b-5p, hsa-miR-21-5p, hsa-miR-215-5p, hsa-miR-216a-3p, hsa-miR-216b-5p, hsa-miR-217-5p, hsa-miR-218-5p, hsa-miR-221-5p, hsa-miR-222-3p, hsa-miR-223-5p, hsa-miR-23a-3p, hsa-miR-23b-3p, hsa-miR-24-3p, hsa-miR-2467-3p, hsa-miR-25-3p, hsa-miR-26b-5p, hsa-miR-27a-3p, hsa-miR-27b-3p, hsa-miR-296-3p, hsa-miR-29a-3p,
hsa-miR-29a-5p, hsa-miR-29b-3p, hsa-miR-300, hsa-miR-3074-5p, hsa-miR-30a-3p, hsa-miR-30a-5p, hsa-miR-30b-3p, hsa-miR-30b-5p, hsa-miR-30c-1-3p, hsa-miR-30c-2-3p, hsa-miR-30c-5p, hsa-miR-30d-3p, hsa-miR-30d-5p, hsa-miR-30e-3p, hsa-miR-30e-5p, hsa-miR-31-5p, hsa-miR-3120-3p, hsa-miR-3122, hsa-miR-3128, hsa-miR-3149, hsa-miR-3150a-3p, hsa-miR-3150b-3p, hsa-miR-3154, hsa-miR-3155a, hsa-miR-3155b,
hsa-miR-3157-5p, hsa-miR-3158-5p, hsa-miR-3170, hsa-miR-3173-3p, hsa-miR-3175, hsa-miR-3179, hsa-miR-3180-5p, hsa-miR-3183, hsa-miR-3184-5p, hsa-miR-3187-3p, hsa-miR-3187-5p, hsa-miR-3192-5p, hsa-miR-32-5p, hsa-miR-324-3p, hsa-miR-324-5p, hsa-miR-329-3p, hsa-miR-330-5p, hsa-miR-335-5p, hsa-miR-338-5p, hsa-miR-33a-5p, hsa-miR-33b-5p, hsa-miR-342-3p, hsa-miR-34a-5p, hsa-miR-3606-3p, hsa-miR-3609,
hsa-miR-361-5p, hsa-miR-3612, hsa-miR-3613-3p, hsa-miR-3614-5p, hsa-miR-362-3p, hsa-miR-3621, hsa-miR-3622b-5p, hsa-miR-363-3p, hsa-miR-3646, hsa-miR-3650, hsa-miR-3654, hsa-miR-3667-3p, hsa-miR-3668, hsa-miR-367-3p, hsa-miR-3678-3p, hsa-miR-3681-3p, hsa-miR-3689a-3p, hsa-miR-3689b-3p, hsa-miR-3689c, hsa-miR-369-3p, hsa-miR-3690, hsa-miR-370-5p, hsa-miR-373-3p, hsa-miR-374a-5p, hsa-miR-374b-5p,
hsa-miR-375-3p, hsa-miR-377-3p, hsa-miR-378a-3p, hsa-miR-378a-5p, hsa-miR-378b, hsa-miR-378c, hsa-miR-378d, hsa-miR-378e, hsa-miR-378f, hsa-miR-378h, hsa-miR-378i, hsa-miR-381-3p, hsa-miR-384, hsa-miR-3913-5p, hsa-miR-3923, hsa-miR-3924, hsa-miR-3925-5p, hsa-miR-3934-5p, hsa-miR-3941, hsa-miR-3944-5p, hsa-miR-3978, hsa-miR-411-5p, hsa-miR-422a, hsa-miR-423-5p, hsa-miR-425-3p,
hsa-miR-4252, hsa-miR-4254, hsa-miR-4257, hsa-miR-4267, hsa-miR-4282, hsa-miR-4284, hsa-miR-4287, hsa-miR-429, hsa-miR-4300, hsa-miR-4306, hsa-miR-4310, hsa-miR-4311, hsa-miR-4325, hsa-miR-4328, hsa-miR-4418, hsa-miR-4423-5p, hsa-miR-4435, hsa-miR-4438, hsa-miR-4448, hsa-miR-4452, hsa-miR-4453, hsa-miR-4455, hsa-miR-4458, hsa-miR-4470, hsa-miR-4476,
hsa-miR-4480, hsa-miR-4481, hsa-miR-4492, hsa-miR-4495, hsa-miR-4498, hsa-miR-4500, hsa-miR-4508, hsa-miR-450a-1-3p, hsa-miR-4510, hsa-miR-4511, hsa-miR-451b, hsa-miR-452-5p, hsa-miR-4520-5p, hsa-miR-4524b-3p, hsa-miR-4527, hsa-miR-4533, hsa-miR-4536-5p, hsa-miR-4538, hsa-miR-454-3p, hsa-miR-455-3p, hsa-miR-455-5p, hsa-miR-4635, hsa-miR-4644, hsa-miR-4659a-3p, hsa-miR-4659b-3p,
hsa-miR-4666a-5p, hsa-miR-4667-3p, hsa-miR-4667-5p, hsa-miR-4676-3p, hsa-miR-4676-5p, hsa-miR-4680-5p, hsa-miR-4685-3p, hsa-miR-4687-5p, hsa-miR-4689, hsa-miR-4690-3p, hsa-miR-4695-5p, hsa-miR-4698, hsa-miR-4700-5p, hsa-miR-4701-5p, hsa-miR-4710, hsa-miR-4712-3p, hsa-miR-4715-3p, hsa-miR-4718, hsa-miR-4720-5p, hsa-miR-4722-3p, hsa-miR-4723-3p, hsa-miR-4723-5p, hsa-miR-4726-3p, hsa-miR-4728-5p, hsa-miR-4733-5p,
hsa-miR-4735-5p, hsa-miR-4742-3p, hsa-miR-4745-5p, hsa-miR-4751, hsa-miR-4753-3p, hsa-miR-4755-3p, hsa-miR-4756-3p, hsa-miR-4758-3p, hsa-miR-4758-5p, hsa-miR-4772-3p, hsa-miR-4775, hsa-miR-4777-3p, hsa-miR-4778-3p, hsa-miR-4779, hsa-miR-4781-5p, hsa-miR-4784, hsa-miR-4789-3p, hsa-miR-4789-5p, hsa-miR-4793-3p, hsa-miR-4795-3p, hsa-miR-4796-3p, hsa-miR-4799-3p, hsa-miR-4799-5p, hsa-miR-4802-5p, hsa-miR-483-3p,
hsa-miR-484, hsa-miR-485-3p, hsa-miR-488-5p, hsa-miR-490-3p, hsa-miR-495-3p, hsa-miR-4999-5p, hsa-miR-5001-3p, hsa-miR-5001-5p, hsa-miR-5004-5p, hsa-miR-5008-3p, hsa-miR-5008-5p, hsa-miR-5011-5p, hsa-miR-505-5p, hsa-miR-508-5p, hsa-miR-5087, hsa-miR-5089-3p, hsa-miR-509-3-5p, hsa-miR-509-5p, hsa-miR-5093, hsa-miR-511-3p, hsa-miR-513a-3p, hsa-miR-513c-3p, hsa-miR-5189-5p, hsa-miR-5193, hsa-miR-519d-3p,
hsa-miR-520a-5p, hsa-miR-520d-5p, hsa-miR-524-5p, hsa-miR-525-5p, hsa-miR-526b-3p, hsa-miR-526b-5p, hsa-miR-543, hsa-miR-544a, hsa-miR-548ae-3p, hsa-miR-548ah-3p, hsa-miR-548ah-5p, hsa-miR-548aj-3p, hsa-miR-548aj-5p, hsa-miR-548am-3p, hsa-miR-548aq-3p, hsa-miR-548b-3p, hsa-miR-548c-3p, hsa-miR-548e-5p, hsa-miR-548f-5p, hsa-miR-548g-5p, hsa-miR-548j-3p, hsa-miR-548s, hsa-miR-548x-3p, hsa-miR-548x-5p, hsa-miR-5571-5p,
hsa-miR-5572, hsa-miR-5580-3p, hsa-miR-5586-3p, hsa-miR-5588-5p, hsa-miR-5590-3p, hsa-miR-5591-5p, hsa-miR-561-3p, hsa-miR-5685, hsa-miR-5688, hsa-miR-5692b, hsa-miR-5692c, hsa-miR-5696, hsa-miR-5697, hsa-miR-5698, hsa-miR-570-3p, hsa-miR-574-5p, hsa-miR-575, hsa-miR-578, hsa-miR-579-3p, hsa-miR-583, hsa-miR-588, hsa-miR-590-3p, hsa-miR-603, hsa-miR-607, hsa-miR-6074,
hsa-miR-6090, hsa-miR-612, hsa-miR-6127, hsa-miR-6129, hsa-miR-6130, hsa-miR-6132, hsa-miR-6133, hsa-miR-615-3p, hsa-miR-627-3p, hsa-miR-628-5p, hsa-miR-633, hsa-miR-638, hsa-miR-640, hsa-miR-646, hsa-miR-650, hsa-miR-6501-5p, hsa-miR-6503-5p, hsa-miR-6511a-5p, hsa-miR-6512-3p, hsa-miR-6513-5p, hsa-miR-660-3p, hsa-miR-661, hsa-miR-663a, hsa-miR-664b-3p, hsa-miR-6720-5p,
hsa-miR-6722-3p, hsa-miR-6726-5p, hsa-miR-6727-3p, hsa-miR-6731-5p, hsa-miR-6734-3p, hsa-miR-6736-3p, hsa-miR-6737-3p, hsa-miR-6737-5p, hsa-miR-6747-3p, hsa-miR-675-3p, hsa-miR-675-5p, hsa-miR-6760-5p, hsa-miR-6763-5p, hsa-miR-6764-5p, hsa-miR-6769b-3p, hsa-miR-6778-3p, hsa-miR-6778-5p, hsa-miR-6779-5p, hsa-miR-6780a-3p, hsa-miR-6780a-5p, hsa-miR-6783-5p, hsa-miR-6785-5p, hsa-miR-6787-3p, hsa-miR-6787-5p, hsa-miR-6788-5p,
hsa-miR-6790-3p, hsa-miR-6791-3p, hsa-miR-6799-5p, hsa-miR-6800-3p, hsa-miR-6802-5p, hsa-miR-6809-3p, hsa-miR-6812-5p, hsa-miR-6815-5p, hsa-miR-6819-5p, hsa-miR-6821-3p, hsa-miR-6825-5p, hsa-miR-6826-5p, hsa-miR-6827-5p, hsa-miR-6829-3p, hsa-miR-6836-3p, hsa-miR-6836-5p, hsa-miR-6840-3p, hsa-miR-6849-3p, hsa-miR-6855-5p, hsa-miR-6858-5p, hsa-miR-6860, hsa-miR-6865-5p, hsa-miR-6867-5p, hsa-miR-6868-3p, hsa-miR-6870-5p,
hsa-miR-6872-3p, hsa-miR-6873-5p, hsa-miR-6875-3p, hsa-miR-6876-5p, hsa-miR-6881-3p, hsa-miR-6883-5p, hsa-miR-6885-3p, hsa-miR-6889-3p, hsa-miR-6890-3p, hsa-miR-6891-5p, hsa-miR-6894-5p, hsa-miR-7-1-3p, hsa-miR-7-2-3p, hsa-miR-7-5p, hsa-miR-708-5p, hsa-miR-7106-5p, hsa-miR-7111-3p, hsa-miR-7111-5p, hsa-miR-7114-3p, hsa-miR-7151-3p, hsa-miR-7152-5p, hsa-miR-7153-5p, hsa-miR-7154-3p, hsa-miR-7157-3p, hsa-miR-7157-5p,
hsa-miR-7158-3p, hsa-miR-7161-3p, hsa-miR-744-3p, hsa-miR-744-5p, hsa-miR-762, hsa-miR-764, hsa-miR-765, hsa-miR-766-3p, hsa-miR-766-5p, hsa-miR-770-5p, hsa-miR-7703, hsa-miR-7851-3p, hsa-miR-7854-3p, hsa-miR-7855-5p, hsa-miR-8057, hsa-miR-8063, hsa-miR-8069, hsa-miR-8070, hsa-miR-8073, hsa-miR-8075, hsa-miR-8084, hsa-miR-8085, hsa-miR-8086, hsa-miR-8089, hsa-miR-8485,
hsa-miR-877-3p, hsa-miR-877-5p, hsa-miR-887-5p, hsa-miR-890, hsa-miR-892c-3p, hsa-miR-9-5p, hsa-miR-920, hsa-miR-92a-3p, hsa-miR-92b-3p, hsa-miR-93-5p, hsa-miR-939-3p, hsa-miR-939-5p, hsa-miR-941, hsa-miR-944, hsa-miR-96-5p, hsa-miR-98-5p

microRNA set: protein kinase C binding (GO:0005080)
